# U6 snRNA (guanine-N(2))-methyltransferase activity

Organism: Canis lupus familiaris
Source: Gene Ontology annotations
Aspect: molecular function
Evidence codes: IEA electronic annotation

Catalysis of the reaction: guanosine in U6 snRNA + S-adenosyl-L-methionine = H+ + N(2)-methylguanosine in U6 snRNA + S-adenosyl-L-homocysteine.

Genes annotated directly (1):
- THUMPD2 (THUMP domain containing 2): enables, IEA

Identifier: GO:0160230
Parent terms: is a snRNA methyltransferase activity
